# NADP binding

Organism: Aspergillus nidulans FGSC A4
Source: Gene Ontology annotations
Aspect: molecular function
Evidence codes: IBA biological aspect of ancestor; IEA electronic annotation

Binding to nicotinamide-adenine dinucleotide phosphate, a coenzyme involved in many redox and biosynthetic reactions; binding may be to either the oxidized form, NADP+, or the reduced form, NADPH.

Genes annotated directly (4):
- AN10233: enables, IBA; IEA
- ANIA_03954 (NADP(+)-dependent, decarboxylating phosphogluconate dehydrogenase): enables, IBA; IEA
- ANIA_06108 (dihydrofolate reductase): enables, IBA; IEA
- ANIA_10586 (ketopantoate reductase family protein): enables, IBA

Genes annotated directly: enables, IEA (41):
ANIA_00025, ANIA_03043, ANIA_09044, ANIA_02335, ANIA_05799, ANIA_08206, glr1, ANIA_00330, ANIA_05338, stcW, ANIA_06753, ANIA_08537, ANIA_04110, ANIA_00027, ANIA_04151, ANIA_02526, ANIA_02629, gsdA, ANIA_00593, ANIA_09282, ANIA_07905, ANIA_05421, ANIA_04793, ANIA_05054, ANIA_03488,
ANIA_08757, cprA, ANIA_07063, ANIA_00672, ANIA_06028, gpdA, tah18, ANIA_10783, ANIA_01882, ANIA_02583, ANIA_11089, ANIA_02558, AN2882, ANIA_02197, ANIA_07228, ANIA_01877

Further genes annotated to more specific terms (3):
- nmrA
- argEF (bifunctional acetylglutamate kinase/N-acetyl-gamma-glutamyl-phosphate reductase)
- tsc10

Identifier: GO:0050661
Synonyms: nicotinamide adenine dinucleotide phosphate binding
Parent terms: is a adenyl nucleotide binding
Child terms with annotated genes: NADP+ binding (2); NADPH binding (1)
